Organism: Macaca mulatta
Source: Gene Ontology annotations
Aspect: biological process
Evidence codes: IBA biological aspect of ancestor; IEA electronic annotation

Genes annotated directly (4):
- GSPT1 (G1 to S phase transition 1): involved in, IEA
- OGFOD1 (2-oxoglutarate and iron dependent oxygenase domain containing 1): involved in, IBA; IEA
- SHFL (shiftless antiviral inhibitor of ribosomal frameshifting): involved in, IEA
- UPF1 (UPF1 RNA helicase and ATPase): involved in, IEA

Further genes annotated to more specific terms (2):
- EIF5A2 (eukaryotic translation initiation factor 5A2)
- JMJD4 (jumonji domain containing 4)

GO term: regulation of translational termination
Any process that modulates the frequency, rate or extent of translational termination.
Identifier: GO:0006449
Parent terms: is a regulation of translation; is a regulation of protein-containing complex disassembly
Regulates: regulates translational termination
Child terms with annotated genes: positive regulation of translational termination (2)
